Gene list: pim1
Species: Homo sapiens
Database: Harmonizome dataset GeneRIF Biological Term Annotations
Description: Pim-1 proto-oncogene, serine/threonine kinase. The protein encoded by this gene belongs to the Ser/Thr protein kinase family, and PIM subfamily. This gene is expressed primarily in B-lymphoid and myeloid cell lines, and is overexpressed in hematopoietic malignancies and in prostate cancer. It plays a role in signal transduction in blood cells, contributing to both cell proliferation and survival, and thus provides a selective advantage in tumorigenesis. Both the human and orthologous mouse genes have been reported to encode two isoforms (with preferential cellular localization) resulting from the use of alternative in-frame translation initiation codons, the upstream non-AUG (CUG) and downstream AUG codons (PMIDs:16186805, 1825810).[provided by RefSeq, Aug 2011] (NCBI Entrez Gene Database, 5292)
Set type: biological term
Association: gene-biological term associations from literature-supported statements describing functions of genes
Measurement: association by literature curation

Genes (56):
HK2, ZFP36, RUNX3, HOXA9, NFKB1, EGFR, KRAS, ERRFI1, RP9, CCNB1, BCL6, RPS19, BIRC3, SPP1, PIK3CG, FLT3, AKT1, STAT5B, ITGAV, IL5, JAK2, CDKN1B, TP53, ABCG2, MIR33A,
SOCS1, MCL1, MYC, TUBB3, CSF2, AR, ETV6, BMX, SKP2, ITGB3, PIM2, MDM2, BCL2L1, PIM3, IL6, RUNX1, HSPA4, ERG, FGF2, MARK3, GNL3, PPARG, STAT3, CDC25C, RELA,
CDKN1A, STAT5A, PIM1, DYRK1A, CSNK2A1, IL3
